# PMC316957__F9

Organism: Homo sapiens
Source: Harmonizome dataset PFOCR Pathway Figure Associations 2023
Set type: pathway

How ECSIT may participate in Toll/IL-1 signaling (Pathway Figure Optical Character Recognition, )

Genes (7):
ECSIT, MYD88, TRADD, TNF, TRAF6, TRAF5, TRAF2

Study: PMC316957
Link: https://pfocr.wikipathways.org/figures/PMC316957__F9.html
